Organism: Mus musculus
Source: Enrichr library MGI Mammalian Phenotype 2017
Set type: genes associated with a phenotype

Genes (39):
Men1, Mogs, Scrib, Cftr, Onecut1, E2f1, Gdf11, Thbs1, Mmp15, Isl1, Ift88, Cd83, Gnptab, Pkd2, Agtr2, B2m, Egfr, Trim37, Pgm3, Serpinf1, Ppt2, Pitx2, Cacna1i, Atf4, Sox11,
Nkx2-2, Mmut, Arl3, Hes1, Pax6, Spink1, Dnah5, Zfp451, Pax4, Trap1, Invs, Slc40a1, Sel1l, Bhlha15

Gene list: MP:0001944 abnormal pancreas morphology
